# OLR1

Organism: Homo sapiens
Source: Harmonizome dataset Pathway Commons Protein-Protein Interactions
Set type: interacting protein
Association: protein-protein associations from low-throughput or high-throughput protein-protein interaction data
Measurement: association by data aggregation

oxidized low density lipoprotein (lectin-like) receptor 1. This gene encodes a low density lipoprotein receptor that belongs to the C-type lectin superfamily. This gene is regulated through the cyclic AMP signaling pathway. The encoded protein binds, internalizes and degrades oxidized low-density lipoprotein. This protein may be involved in the regulation of Fas-induced apoptosis. This protein may play a role as a scavenger receptor. Mutations of this gene have been associated with atherosclerosis, risk of myocardial infarction, and may modify the risk of Alzheimer's disease. Alternate splicing results in multiple transcript variants.[provided by RefSeq, Feb 2010] (NCBI Entrez Gene Database, 4973)

Genes (11):
- CCT6A (chaperonin containing TCP1 subunit 6A)
- CCT3 (chaperonin containing TCP1 subunit 3)
- EEA1 (early endosome antigen 1)
- TCP1 (t-complex 1)
- ELAVL1 (ELAV like RNA binding protein 1)
- M6PR (mannose-6-phosphate receptor, cation dependent)
- HSPA1L (heat shock protein family A (Hsp70) member 1 like)
- CCT4 (chaperonin containing TCP1 subunit 4)
- HSPA4 (heat shock protein family A (Hsp70) member 4)
- UBC (ubiquitin C)
- CCT7 (chaperonin containing TCP1 subunit 7)

Link: http://www.ncbi.nlm.nih.gov/gene/4973
